# plasma lipoprotein particle assembly

Organism: Sus scrofa
Source: Gene Ontology annotations
Aspect: biological process
Evidence codes: IEA electronic annotation; ISS sequence or structural similarity

The non-covalent aggregation and arrangement of proteins and lipids to form a plasma lipoprotein particle.

Genes annotated directly (1):
- MTTP (microsomal triglyceride transfer protein): involved in, IEA; ISS

Further genes annotated to more specific terms (11):
- SOAT2 (sterol O-acyltransferase 2)
- APOB (apolipoprotein B)
- DGAT1 (diacylglycerol O-acyltransferase 1)
- ABCA1 (ATP binding cassette subfamily A member 1)
- APOM (apolipoprotein M)
- ABCA7 (ATP binding cassette subfamily A member 7)
- CIDEB (cell death inducing DFFA like effector b)
- LPCAT3 (lysophosphatidylcholine acyltransferase 3)
- APOE (apolipoprotein E)
- SOAT1 (sterol O-acyltransferase 1)
- ACSL3 (acyl-CoA synthetase long chain family member 3)

Identifier: GO:0034377
Parent terms: is a protein-lipid complex assembly; is a plasma lipoprotein particle organization; part of regulation of plasma lipoprotein particle levels
Child terms with annotated genes: chylomicron assembly (1); very-low-density lipoprotein particle assembly (7); high-density lipoprotein particle assembly (4)
